Organism: Mus musculus
Source: miEAA, miRWalk GO mature

microRNAs (5):
mmu-miR-136-5p, mmu-miR-149-5p, mmu-miR-340-5p, mmu-miR-362-5p, mmu-miR-9-5p

microRNA set: GO0016811 hydrolase activity acting on carbon nitrogen but not peptide bonds in linear amides
